PMC5932236 F4
Homo sapiens, Enrichr library PFOCR Pathways 2023

Study: PMC5932236
Set type: genes read from a pathway figure of a published paper
Resource: https://pfocr.wikipathways.org/

Genes (103):
- ACADL (acyl-CoA dehydrogenase long chain)
- ACLY (ATP citrate lyase)
- ACO2 (aconitase 2)
- ACSL1 (acyl-CoA synthetase long chain family member 1)
- ACSL4 (acyl-CoA synthetase long chain family member 4)
- ACSL5 (acyl-CoA synthetase long chain family member 5)
- ACSL6 (acyl-CoA synthetase long chain family member 6)
- APC (APC regulator of Wnt signaling pathway)
- AXIN1 (axin 1)
- BTLA (B and T lymphocyte associated)
- C3 (complement C3)
- C5 (complement C5)
- CCL12
- CCL18 (C-C motif chemokine ligand 18)
- CCL2 (C-C motif chemokine ligand 2)
- CD244 (CD244 molecule)
- CD244A
- CD247 (CD247 molecule)
- CD274 (CD274 molecule)
- CD4 (CD4 molecule)
- CD48 (CD48 molecule)
- CD68 (CD68 molecule)
- CD80 (CD80 molecule)
- CD86 (CD86 molecule)
- CPT1A (carnitine palmitoyltransferase 1A)
- CPT1B (carnitine palmitoyltransferase 1B)
- CPT1C (carnitine palmitoyltransferase 1C)
- CPT2 (carnitine palmitoyltransferase 2)
- CS (citrate synthase)
- CSF1 (colony stimulating factor 1)
- CTAG1B (cancer/testis antigen 1B)
- CTLA4 (cytotoxic T-lymphocyte associated protein 4)
- CTNNB1 (catenin beta 1)
- CUL3 (cullin 3)
- DLAT (dihydrolipoamide S-acetyltransferase)
- DLD (dihydrolipoamide dehydrogenase)
- DLL1 (delta like canonical Notch ligand 1)
- DLL3 (delta like canonical Notch ligand 3)
- DLL4 (delta like canonical Notch ligand 4)
- DTX1 (deltex E3 ubiquitin ligase 1)
- FASN (fatty acid synthase)
- FGF18 (fibroblast growth factor 18)
- FH (fumarate hydratase)
- FLNB (filamin B)
- HES1 (hes family bHLH transcription factor 1)
- HES2 (hes family bHLH transcription factor 2)
- HEY1 (hes related family bHLH transcription factor with YRPW motif 1)
- HEY2 (hes related family bHLH transcription factor with YRPW motif 2)
- HIF1A (hypoxia inducible factor 1 subunit alpha)
- IDH2 (isocitrate dehydrogenase (NADP(+)) 2)
- IDH3A (isocitrate dehydrogenase (NAD(+)) 3 catalytic subunit alpha)
- IDH3B (isocitrate dehydrogenase (NAD(+)) 3 non-catalytic subunit beta)
- IDH3G (isocitrate dehydrogenase (NAD(+)) 3 non-catalytic subunit gamma)
- IL10 (interleukin 10)
- JAG1 (jagged canonical Notch ligand 1)
- JAG2 (jagged canonical Notch ligand 2)
- KEAP1 (kelch like ECH associated protein 1)
- LAG3 (lymphocyte activating 3)
- LCK (LCK proto-oncogene, Src family tyrosine kinase)
- MAGEA4 (MAGE family member A4)
- MDH1 (malate dehydrogenase 1)
- MDH2 (malate dehydrogenase 2)
- MMP9 (matrix metallopeptidase 9)
- NFE2L2 (NFE2 like bZIP transcription factor 2)
- NNT (nicotinamide nucleotide transhydrogenase)
- NOTCH1 (notch receptor 1)
- NOTCH2 (notch receptor 2)
- NOTCH3 (notch receptor 3)
- NOTCH4 (notch receptor 4)
- OGDH (oxoglutarate dehydrogenase)
- PC (pyruvate carboxylase)
- PCX
- PDC (phosducin)
- PDCD1 (programmed cell death 1)
- PDCD1LG2 (programmed cell death 1 ligand 2)
- PDGFA (platelet derived growth factor subunit A)
- PDHA1 (pyruvate dehydrogenase E1 subunit alpha 1)
- PDHA2 (pyruvate dehydrogenase E1 subunit alpha 2)
- PDHB (pyruvate dehydrogenase E1 subunit beta)
- PDK1 (pyruvate dehydrogenase kinase 1)
- PDK2 (pyruvate dehydrogenase kinase 2)
- PDK3 (pyruvate dehydrogenase kinase 3)
- PDK4 (pyruvate dehydrogenase kinase 4)
- PDP1 (pyruvate dehydrogenase phosphatase catalytic subunit 1)
- PDP2 (pyruvate dehydrogenase phosphatase catalytic subunit 2)
- PDPR (pyruvate dehydrogenase phosphatase regulatory subunit)
- SAGE1 (sarcoma antigen 1)
- SDHB (succinate dehydrogenase complex iron sulfur subunit B)
- SDHC (succinate dehydrogenase complex subunit C)
- SDHD (succinate dehydrogenase complex subunit D)
- SNAI1 (snail family transcriptional repressor 1)
- SUCLA2 (succinate-CoA ligase ADP-forming subunit beta)
- SUCLG1 (succinate-CoA ligase GDP/ADP-forming subunit alpha)
- SUCLG2 (succinate-CoA ligase GDP-forming subunit beta)
- TCN1 (transcobalamin 1)
- TNFRSF14 (TNF receptor superfamily member 14)
- TNFRSF4 (TNF receptor superfamily member 4)
- TNFRSF9 (TNF receptor superfamily member 9)
- TNFSF14 (TNF superfamily member 14)
- TNFSF9 (TNF superfamily member 9)
- VEGFA (vascular endothelial growth factor A)
- VIM (vimentin)
- ZEB1 (zinc finger E-box binding homeobox 1)
